negative regulation of axon extension
Homo sapiens, Harmonizome dataset GO Biological Process Annotations

Any process that stops, prevents, or reduces the frequency, rate or extent of axon outgrowth. (Gene Ontology, GO_0030517)

Link: http://amigo.geneontology.org/amigo/term/GO:0030517
Set type: biological process
Association: gene-biological process associations from curated gene annotations
Measurement: association by literature curation

Genes (22):
- WNT5A (Wnt family member 5A)
- TNR (tenascin R)
- SEMA4F (ssemaphorin 4F)
- SEMA5A (semaphorin 5A)
- WNT3A (Wnt family member 3A)
- CDKL3 (cyclin dependent kinase like 3)
- SEMA3F (semaphorin 3F)
- SLIT1 (slit guidance ligand 1)
- ARHGAP4 (Rho GTPase activating protein 4)
- SLIT2 (slit guidance ligand 2)
- NTN1 (netrin 1)
- NRP1 (neuropilin 1)
- LMTK1 (lemur tail kinase 1)
- RTN4 (reticulon 4)
- SEMA3A (semaphorin 3A)
- WNT3 (Wnt family member 3)
- PLXNA3 (plexin A3)
- MT3 (metallothionein 3)
- RNF6 (ring finger protein 6)
- DRAXIN (dorsal inhibitory axon guidance protein)
- CDK5 (cyclin dependent kinase 5)
- CDK5R1 (cyclin dependent kinase 5 regulatory subunit 1)
